death-inducing signaling complex assembly
Homo sapiens, Gene Ontology annotations

A process of protein complex assembly in which the arrangement and bonding together of the set of components that form the protein complex is mediated by a death domain (DD) interaction, as part of the extrinsic apoptotic signaling pathway.

Identifier: GO:0071550
Synonyms: DD-mediated complex assembly; death domain-mediated complex assembly; death domain-mediated complex assembly involved in extrinsic apoptotic pathway; death-inducing signaling complex formation; death-inducing signalling complex assembly; DISC assembly
Parent terms: is a protein-containing complex assembly; part of extrinsic apoptotic signaling pathway
Aspect: biological process
Evidence codes: IDA direct assay; NAS non-traceable author statement

Genes annotated directly (3):
- CASP8 (caspase 8): involved in, NAS PMID:38710704
- CFLAR (CASP8 and FADD like apoptosis regulator): involved in, NAS PMID:38710704
- FADD (Fas associated via death domain): involved in, IDA PMID:24025841; NAS PMID:38710704

Complexes and other annotated entities (1):
- cFLIP-CASP8-FADD complex: involved in, NAS PMID:38710704
